SCRT1 (scratch family transcriptional repressor 1)
Homo sapiens, ChEA3 tissue library, heart

Content: genes co-expressed with the factor in samples of this tissue

Co-expressed genes (300):
ZNF324B, RP11-475E11.9, SETP5, CTD-2006C1.13, CLDND2, ARIH2OS, SCUBE2, C19orf48P, AD000671.6, SUMO2P17, MTND5P12, RP11-478C6.1, ADRB2, H4C15, CTD-2554C21.1, RETN, RP11-93O17.2, MRPL55, HMGN1P14, CSKMT, PUS1, TMEM45B, DBP, TAF1L, ABCB5,
GBP1P1, CYB5D2, RBMX, MAGED4, PPM1N, SEPTIN7P9, RP11-701H24.9, SEPTIN1, RANBP1, AHSP, UST, KRT20, RPS2P45, LEKR1, H3C10, ZNF628, SLC9B1, DUSP15, ZGPAT, H2BC6, NEK8, H2BC8, TNFSF9, SEMA4A, UBAP2,
C2CD4B, WBP1, CTC-454I21.3, IL32, CD69, DNAJB5P1, RFESD, H3C6, PROCA1, CEACAM7, GUCA2A, REXO1L12P, WDR74, EIF4A2, ALPI, SLC26A3, TMIGD1, MUC17, TRIM40, MTND2P5, RP11-468E2.6, B9D1, MUC2, PMS2P7, SNHG33,
DNM1P28, CA15P2, RP11-51L5.7, FAM221B, RP5-1092L12.2, NOP58, AL022578.1, CICP19, RP11-43P5.1, RP11-178C3.8, BLTP3A, CLCA1, RP11-729L2.2, AGTR2, CMB9-22P13.1, CEACAM5, RPL26P30, AC004980.7, TNFSF13B, HES5, C12orf57, HSPE1P19, RP13-395E19.4, AL358852.1, AQP8,
H2AC17, SI, RP11-578F21.6, PIGR, H4C16, CCNB3, AC004158.1, LNP1, CDKL1, RP11-407P2.1, BIN2P2, ZSCAN23, PCNX2, RP4-559A3.7, LPXN, RP4-569D19.5, ZNF317P1, KB-1183D5.16, ENSAP3, RP11-812E19.14, IGLCOR22-2, RP4-666O22.3, MRM3P1, AC092066.6, TRO,
MBD3L1, CYP2AC1P, APOBEC1, AC104389.1, RP11-281O15.5, AC005077.5, OR10K2, SAP18P2, CT47A12, TRAV38-1, BTF3P14, LONRF2P2, RP1-102E24.9, ZNRF2P3, HNRNPABP1, RNF5P1, NANOS2, NLRP13, SLC7A9, IHO1, MRPL37P1, HBBP1, LDHAL6DP, SPMAP2, H2AC25,
H2BC15, RP11-440G2.2, CNN3P1, RPL5P33, RP11-81M19.3, RP11-1084J3.1, H3C8, RPL26P20, CATIP, AC004006.2, RP11-290P14.2, RP5-837I24.5, BPIFA3, EIF4A1P9, SFXN5, RPL35P2, BX842568.4, TRAV22, CTD-2370N5.3, TUBA5P, SDR42E2, RPSAP75, RP11-807E13.3, RP11-346C16.2, CTD-3222D19.2,
MALRD1, GPR15LG, RP1-319M7.2, RP11-673D15.8, RP11-466F5.4, RP11-358L22.2, CTD-2553L13.7, C11orf86, AC002553.4, RP4-595K12.1, GPR35, RP11-108O10.8, DKC1, DDX39B, PMS2P2, RP11-267M23.6, LINC03042, C19orf73, RP11-434H6.2, CHST5, ANKRD34A, MISP, ARHGEF40, KLF17, SMR3B,
SMIM11B, HES1, SNHG32, SP3P, RP4-791C19.1, TTC33, AC116050.1, RP13-88F20.1, RPL7P59, RP11-618P17.4, RPS3AP33, RP11-209A2.1, TSPAN16, AC005534.6, P2RY13, PGC, DNAJA1P4, RP11-281J9.1, IP6K2, CTD-3105H18.16, RP11-416A17.1, MTATP6P19, PRAC2, IGHV4-59, LGALS4,
OR13D1, KB-1589B1.4, ABCF3, PABIR3, AC004386.4, H4C11, CCAR1, RP11-354K4.1, KLF2P2, RP11-628J14.1, RP11-114H24.4, ETV2, RP11-196G11.1, RP11-104G3.7, TPT1P4, HNRNPA1P9, H2BC7, CEP83, MUC12, HELZ2, ADGRF3, CDHR2, TAFA2, GPR21, RP11-154D6.2,
H2BC12L, MTHFD2P1, HSPE1P8, SOX3, RNF43, RP11-1082L8.1, RPL7AP64, EEF1A1P2, AC079922.2, KB-1592A4.16, ELAVL3, RP11-540D14.8, GPR85, RPL21P5, RP11-467H10.1, UBTFL11, AC073055.2, TRIM80P, SPMAP2L, RP11-211G3.2, MFSD8, RP11-493G17.4, CHUK, GLULP5, POM121L6P,
CATSPER4, NLRP14, CTD-3105H18.14, ING1, ANKRD37, C19orf81, H2BP2, DNAJB12, ZNF586, TLX2, EIF1AX, ATP5F1AP7, CCDC90B, GDI2P2, PMS2P1, CLRN3, RPL14P1, EIF5A2P1, RPS3AP12, RPL7P9, ZNF547, TOR2A, RP11-295B17.6, PEX39, CDHR5
